Disease: dystonia 22, juvenile-onset
Species: Xenopus tropicalis
Database: Alliance of Genome Resources disease annotations
Description: A dystonia characterized by progressive, generalized dystonia associated with cognitive decline and cerebellar atrophy on brain imaging that has material basis in homozygous loss-of-function mutation in the TSPOAP1 gene (610764) on chromosome 17q22.
Identifier: DOID:0060966
Synonyms: DYT22JO
Parent terms: is a autosomal recessive disease; is a dystonia
Evidence codes: IEA electronic annotation

Associated genes (1):
- tspoap1 (TSPO associated protein 1): implicated via orthology, IEA based on TSPOAP1 (Hsa)
